Disease: developmental and epileptic encephalopathy 107
Species: Homo sapiens
Database: Rat Genome Database disease ontology annotations
Description: A developmental and epileptic encephalopathy characterized by onset of seizures in the first months of life, severe global developmental delay, profound intellectual disability, progressive microcephaly, and hypotonia that has material basis in homozygous mutation in the NAPB gene on chromosome 20p11.
Identifier: DOID:0070393
Synonyms: DEE107; early infantile epileptic encephalopathy 107; NAPB-RELATED CONDITION
Parent terms: is a autosomal recessive disease; is a developmental and epileptic encephalopathy
Evidence codes: IAGP association of genotype and phenotype

Genes annotated directly (1):
- NAPB (NSF attachment protein beta): IAGP from ClinVar; IAGP from OMIM; IAGP from ClinVar PMID:25741868
